Organism: Sus scrofa
Source: Gene Ontology annotations
Aspect: molecular function
Evidence codes: IBA biological aspect of ancestor; IEA electronic annotation

Genes annotated directly (2):
- ELAC1 (elaC ribonuclease Z 1): enables, IEA; IBA
- ELAC2 (elaC ribonuclease Z 2): enables, IEA; IBA

GO term: 3'-tRNA processing endoribonuclease activity
Catalysis of the endonucleolytic cleavage of RNA, removing extra 3' nucleotides from tRNA precursor, generating 3' termini of tRNAs. A 3'-hydroxy group is left at the tRNA terminus and a 5'-phosphoryl group is left at the trailer molecule.
Identifier: GO:0042781
Synonyms: 3' tRNA processing endoribonuclease activity; 3' tRNase activity; tRNA 3' endonuclease activity
Parent terms: is a tRNA-specific ribonuclease activity; is a RNA endonuclease activity producing 5'-phosphomonoesters, hydrolytic mechanism
